Organism: Macaca mulatta
Source: Gene Ontology annotations
Aspect: molecular function
Evidence codes: IBA biological aspect of ancestor; IEA electronic annotation

Genes annotated directly (1):
- GARS1 (glycyl-tRNA synthetase 1): enables, IEA; IBA

GO term: glycine-tRNA ligase activity
Catalysis of the reaction: ATP + glycine + tRNA(Gly) = AMP + diphosphate + glycyl-tRNA(Gly).
Identifier: GO:0004820
Synonyms: glycyl-tRNA synthetase activity
Parent terms: is a aminoacyl-tRNA ligase activity
